# Salivary Gland-myoepithelial Cell

Organism: Homo sapiens
Source: Enrichr library Tabula Sapiens
Set type: marker genes of a cell type
Resource: https://tabula-sapiens-portal.ds.czbiohub.org/

Genes (100):
FTL RPL39 RPS9 DSTN RPL35A MT-ND5 RPS21 RPL18A MT-CO1 TPM2 MT-CO2 ACTA2 FTH1 RPL21 RPL18 MYH11 JUN MGP RPS19 RPL28 RPS8 MT-ND3 ZG16B RPL6 MT-CO3
HTN1 RPS3 RPS14 PRH1 RPLP2 RPL36 MYL9 ACTG1 MT-ND1 RPL30 RPS6 RPL41 RPS27A RACK1 RPS15A RPL29 PRB4 TPM1 RPL19 FOS RPL34 RPL10A DST FOSB RPS16
RPL37A MYLK RPL15 RPS23 RPS5 CA6 RPL32 MT-CYB RPLP1 RPL11 MT-ND2 CST3 RPS3A HSP90AA1 EEF1A1 CALD1 RPL9 RPS15 RPS2 RPL8 RPS18 HTN3 RPS4X RPL13A GAPDH
RPS11 RPL7A RPL3 RPS27 KRT17 MT-ATP6 RPL35 RPL12 SLPI PTMA RPL5 MT-ND4 RPL14 SMR3B PRB3 AZGP1 STATH TPT1 TAGLN RPS20 RPS24 RPL37 RPS28 ACTG2 MYL6
